# nucleoside triphosphate diphosphatase activity (GO:0047429)

Organism: Mus musculus
Source: miEAA, GO Annotations indirect mature

microRNAs (7):
mmu-miR-129-5p, mmu-miR-149-5p, mmu-miR-155-5p, mmu-miR-223-3p, mmu-miR-297a-5p, mmu-miR-30e-5p, mmu-miR-5101
